# cell membrane morphology variant

Organism: Caenorhabditis elegans
Source: WormBase phenotype annotations

Any variation in the structure, form or composition of the semipermeable lipid bilayer that creates a boundary between the interior and exterior environment for cells, cellular organelles and tissues, within an organism compared to control.

Genes whose perturbation gives this phenotype (13):
- hmr-1 (Cadherin-related hmr-1): (RNAi) WBPaper00036330
- wts-1 (Serine/threonine-protein kinase WARTS homolog): (allele) WBPaper00034726
- Y52B11A.11 (DE-cadherin-like Ig-like domain-containing protein): (RNAi) WBPaper00036330
- pdha-1 (Pyruvate dehydrogenase E1 component subunit alpha;putative pyruvate dehydrogenase E1 component subunit alpha, mitochondrial): (RNAi) WBPaper00040893
- acs-1 (Medium-chain acyl-CoA ligase ACSF2, mitochondrial): (allele) WBPaper00040893; (RNAi) WBPaper00040893
- rab-11.1 (Ras-related protein rab-11.1): (RNAi) WBPaper00040428
- tsp-15 (Tetraspanin-15): (RNAi) WBPaper00024872
- tat-5 (Phospholipid-transporting ATPase;putative phospholipid-transporting ATPase tat-5): (RNAi) WBPaper00040428
- 21ur-15248 (ncRNA): (allele) WBPaper00040893
- rack-1 (Small ribosomal subunit protein RACK1): (RNAi) WBPaper00034709
- arx-2 (Actin-related protein 2): (RNAi) WBPaper00040933
- unc-116 (Kinesin heavy chain): (allele) WB:WBVar00241507
- arx-1 (Actin-related protein 3): (RNAi) WBPaper00035433

Further genes annotated to more specific terms (100):
hbl-1 inx-19 ribo-1 nrde-4 let-4 zoo-1 ehs-1 eat-6 let-725 syg-2 kcc-2 unc-77 nid-1 T06A10.108 oig-4 unc-55 ced-5 apa-2 F58E10.8 K12C11.1 let-502 M04C9.10 unc-40 unc-94 mel-46
tba-1 tlp-1 clec-38 unc-2 hmp-2 uncp-18 unc-7 mec-12 unc-11 ceh-13 C34C12.9 egl-15 unc-1 irx-1 nra-2 smo-1 ulp-2 unc-44 mcu-1 mec-7 unc-36 daf-7 snn-1 T10A3.5 ced-10
unc-10 rab-3 sng-1 unc-9 dbl-1 zen-4 let-413 linc-109 nra-4 lin-23 cla-1 syd-1 rsu-1 pst-1 wve-1 cdc-42 sad-1 ric-7 add-1 pes-7 plr-1 fsn-1 T23G4.128 unc-43 dlg-1
goa-1 ppfr-1 bltp-3B R07G3.8 cima-1 mir-2 rpm-1 nlr-1 dyci-1 unc-33 unc-5 unc-26 syd-2 mec-15 gex-3 hlb-1 unc-6 mig-10 syd-9 T10A3.2 hmp-1 abi-1 unc-104 lin-12 pxf-1

Identifier: WBPhenotype:0001399
Parent terms: is a cell component morphology variant
Child terms with annotated genes: cell junction variant (102)
